GW1929
Homo sapiens, DGIdb

Targets (8):
- CYP2C19 (cytochrome P450 family 2 subfamily C member 19): DTC
- CYP3A4 (cytochrome P450 family 3 subfamily A member 4): DTC
- PPARG (peroxisome proliferator activated receptor gamma): agonist; DTC, GuideToPharmacology
- CYP2D6 (cytochrome P450 family 2 subfamily D member 6 (gene/pseudogene)): DTC
- HIF1A (hypoxia inducible factor 1 subunit alpha): DTC
- CYP2C9 (cytochrome P450 family 2 subfamily C member 9): DTC
- KAT2A (lysine acetyltransferase 2A): DTC
- HSD17B10 (hydroxysteroid 17-beta dehydrogenase 10): DTC
